Organism: Drosophila melanogaster
Source: Alliance of Genome Resources disease annotations
Evidence codes: IEA electronic annotation

Associated genes (1):
- l(3)neo43 (lethal (3) neo43): implicated via orthology, IEA based on COX16 (Hsa)

Disease: mitochondrial complex IV deficiency nuclear type 22
A COX deficiency, benign infantile mitochondrial myopathy that has material basis in homozygous mutation in the COX16 gene on chromosome 14q24.2.
Identifier: DOID:0070507
Synonyms: MC4DN22
Parent terms: is a autosomal recessive disease; is a COX deficiency, benign infantile mitochondrial myopathy
